Disease: Morning glory disc anomaly
Species: Homo sapiens
Database: Orphanet rare diseases and associated genes
Description: A congenital optic disc anomaly characterized by a funnel shaped excavation of the posterior fundus that incorporates the optic disc. Clinically, the optic disc malformation resembles the morning glory flower. Morning glory disc anomaly (MGDA) is usually unilateral and often results in a decrease in best-corrected visual acuity (BCVA). MGDA can be isolated or associated with other ocular or non-ocular anomalies.
Identifier: ORPHA:35737
Parent terms: is a Congenital optic disc excavation; is a Congenital optic disc excavation of genetic origin; is a Syndromic genetic disorder with strabismus; is a Syndromic disorder with strabismus

Associated genes (1):
- PAX6 (paired box 6): candidate gene tested, (not yet assessed) PMID:12721955
